Phenotype: muscle tetany
Species: Mus musculus
Database: Mouse Genome Informatics, Mammalian Phenotype annotations of single-gene genotypes
Description: a condition of mineral imbalance in the body that results in severe muscle spasms occurring when the concentration of calcium ions (Ca++) in extracellular fluids such as plasma falls below normal
Identifier: MP:0009045
Synonyms: tetanic cramps
Parent terms: is a muscle spasm

Genes whose perturbation gives this phenotype (1):
- Ryr1 (ryanodine receptor 1, skeletal muscle): Ryr1<tm1.1Msnr>/Ryr1<tm1.1Msnr> PMID:21289290
